Organism: Mus musculus
Source: miEAA, GO Annotations indirect mature

microRNAs (66):
- mmu-miR-466q
- mmu-miR-466i-3p
- mmu-miR-362-5p
- mmu-miR-465b-5p
- mmu-miR-132-3p
- mmu-miR-324-3p
- mmu-miR-101c
- mmu-miR-26a-5p
- mmu-miR-129-5p
- mmu-miR-694
- mmu-miR-291a-5p
- mmu-miR-155-3p
- mmu-miR-128-3p
- mmu-miR-3065-5p
- mmu-miR-320-3p
- mmu-miR-34b-5p
- mmu-miR-412-3p
- mmu-miR-301b-3p
- mmu-miR-101a-3p
- mmu-miR-290a-3p
- mmu-miR-9-5p
- mmu-miR-466m-3p
- mmu-miR-669c-3p
- mmu-miR-1983
- mmu-miR-466o-3p
- mmu-miR-15a-5p
- mmu-miR-17-5p
- mmu-miR-344e-3p
- mmu-miR-1905
- mmu-miR-181b-5p
- mmu-miR-3074-1-3p
- mmu-miR-33-5p
- mmu-miR-410-3p
- mmu-miR-297a-5p
- mmu-miR-292a-3p
- mmu-miR-669k-3p
- mmu-miR-1927
- mmu-miR-467f
- mmu-miR-1a-3p
- mmu-miR-329-3p
- mmu-miR-467a-5p
- mmu-miR-465c-5p
- mmu-miR-541-5p
- mmu-miR-223-3p
- mmu-miR-1199-5p
- mmu-miR-340-5p
- mmu-miR-669h-3p
- mmu-miR-1249-3p
- mmu-miR-343
- mmu-miR-759
- mmu-miR-362-3p
- mmu-miR-450b-5p
- mmu-miR-181a-5p
- mmu-miR-5125
- mmu-miR-291b-5p
- mmu-miR-101b-3p
- mmu-miR-183-5p
- mmu-miR-344d-3p
- mmu-miR-466f-3p
- mmu-miR-378a-3p
- mmu-miR-3105-3p
- mmu-miR-212-3p
- mmu-miR-465a-5p
- mmu-miR-5135
- mmu-miR-463-3p
- mmu-miR-30e-5p

microRNA set: unfolded protein binding (GO:0051082)
